a375
Homo sapiens, Harmonizome dataset GeneRIF Biological Term Annotations

Set type: biological term
Association: gene-biological term associations from literature-supported statements describing functions of genes
Measurement: association by literature curation

Genes (33):
FAS, ID1, TP53, CIP2A, ITGB1, BAX, SPP1, MAPK3, DDR2, TFRC, PIK3CG, ANG, IL12A, TAP1, TNFRSF10B, MYC, EZR, SELP, MAPK1, TNFRSF10A, EDN3, BID, FGF2, BMI1, HIF1A,
BRAF, IFNG, NUCLEOLIN, MIR218-1, BIRC3, ABCG2, TAP2, AKT1
